Relations of Homo sapiens KLHL18 in curated interaction databases, through Pathway Commons

KLHL18 interacts with ATP6V1G1 (IntAct/BioGRID) [PMID 28514442]; AURKA (BioGRID) [PMID 23213400]; BAG4 (IntAct/BioGRID) [PMID 28514442, 33961781]; CEP97 (BioGRID) [PMID 30404837]; CFH (IntAct/BioGRID) [PMID 28514442, 33961781]; CFTR (IntAct) [PMID 35156780]; COPS2 (BioGRID) [PMID 33961781]; COPS3 (BioGRID) [PMID 19295130, 33961781]; COPS4 (BioGRID) [PMID 19295130]; COPS5 (IntAct/BioGRID) [PMID 19615732, 21145461]; COPS6 (IntAct/BioGRID) [PMID 19615732, 21145461, 33961781]; COPS9 (BioGRID) [PMID 33961781]; CUL3 (IntAct/BioGRID) [PMID 19295130, 21145461, 23213400, 28514442, 33130828, 33292627 and 4 more]; CUL5 (IntAct/BioGRID) [PMID 21145461]; DCUN1D1 (IntAct/BioGRID) [PMID 21145461]; DCUN1D2 (BioGRID) [PMID 33961781]; EEF1G (IntAct/BioGRID) [PMID 21516116, 25416956]; EIF4EBP3 (BioGRID) [PMID 33961781]; FUBP3 (BioGRID) [PMID 33961781]; GPS1 (BioGRID) [PMID 33961781]; GPSM1 (IntAct/BioGRID) [PMID 26186194, 28514442]; HNF4A (BIND) [PMID 14988562]; IL1F10 (BioGRID) [PMID 33961781]; LAD1 (BioGRID) [PMID 33961781]; NEDD9 (IntAct/BioGRID) [PMID 28514442].
KLHL18 interacts with NEK4 (IntAct/BioGRID) [PMID 25798074]; NUDCD3 (IntAct/BioGRID) [PMID 26186194, 28514442, 33961781]; PCMT1 (IntAct/BioGRID) [PMID 26186194, 28514442, 33961781]; PIK3R1 (BioGRID) [PMID 33292627]; PRKN (IntAct) [PMID 32814053]; RBX1 (BioGRID) [PMID 23213400, 33961781]; RNF181 (BioGRID) [PMID 33961781]; RTF2 (BioGRID) [PMID 33961781]; SHISA6 (BioGRID) [PMID 33961781]; SMAP1 (IntAct/BioGRID) [PMID 26186194, 28514442]; SPANXN4 (BioGRID) [PMID 33961781]; SPANXN5 (BioGRID) [PMID 33961781]; SUGT1 (IntAct/BioGRID) [PMID 26186194, 28514442, 33961781]; TRIM25 (BioGRID) [PMID 29117863]; UBE2M (IntAct/BioGRID) [PMID 28514442, 28581483, 33961781]; VIRMA (BioGRID) [PMID 29507755].
KLHL18 is in a complex with CUL3 (IntAct) [PMID 14681455, 24959344, 29249570, 33681987, 35580799]; RBX1 (IntAct) [PMID 14681455, 24959344, 29249570, 33681987, 35580799].